Organism: Sus scrofa
Source: Gene Ontology annotations
Aspect: biological process
Evidence codes: IBA biological aspect of ancestor; IEA electronic annotation

Genes annotated directly (4):
- A0A8W4FKI6: involved in, IEA
- GMPR2 (guanosine monophosphate reductase 2): involved in, IEA
- GUK1 (guanylate kinase 1): involved in, IEA
- NT5C2 (5'-nucleotidase, cytosolic II): involved in, IBA

Further genes annotated to more specific terms (16):
ADA ADK ADSL APRT ATIC GART GDA GMPS HPRT1 IMPDH1 IMPDH2 NT5C NT5M PPAT URAD XDH

GO term: GMP metabolic process
The chemical reactions and pathways involving GMP, guanosine monophosphate.
Identifier: GO:0046037
Synonyms: GMP metabolism
Parent terms: is a purine ribonucleotide metabolic process; is a purine ribonucleoside monophosphate metabolic process
Child terms with annotated genes: GMP biosynthetic process (11); GMP catabolic process (6)
